Regulator (lncRNA or gene): SYNE1-AS1 (SYNE1 antisense RNA 1)
Species: Homo sapiens
Database: LncTarD

Positively regulated targets (1):
- SP1 (Sp1 transcription factor): Cardiac hypertrophy, ceRNA(miR-525-5p), cancer progression(+); PMID 30652310
